positive regulation of AMPA receptor activity
Rattus norvegicus, Gene Ontology annotations

Any process that activates or increases the frequency, rate or extent of AMPA selective glutamate receptor activity.

Identifier: GO:2000969
Parent terms: is a positive regulation of ion transmembrane transporter activity; is a regulation of AMPA receptor activity
Aspect: biological process
Evidence codes: IMP mutant phenotype

Genes annotated directly (1):
- Arc (activity-regulated cytoskeleton-associated protein): involved in, IMP PMID:17088211
